Organism: Homo sapiens
Source: Gene Ontology annotations
Aspect: molecular function
Evidence codes: IBA biological aspect of ancestor; IDA direct assay; IEA electronic annotation; ISS sequence or structural similarity

Genes annotated directly (2):
- HMGCL: enables, IDA PMID:12464283; IDA PMID:22847177; IDA PMID:22865860; IDA (part of lipid metabolic process) PMID:8027038; 5 more
- HMGCLL1: enables, IDA PMID:22847177; IDA PMID:22865860; IEA; ISS; 1 more

GO term: hydroxymethylglutaryl-CoA lyase activity
Catalysis of the reaction: (S)-3-hydroxy-3-methylglutaryl-CoA = acetoacetate + acetyl-CoA.
Identifier: GO:0004419
Parent terms: is a oxo-acid-lyase activity
